microRNA set: negative regulation of histone H3-K4 methylation (GO:0051572)
Species: Mus musculus
Database: miEAA, GO Annotations indirect mature

microRNAs (2):
mmu-miR-425-5p, mmu-miR-34a-5p
